REACTOME_MITOCHONDRIAL_RNA_DEGRADATION
Homo sapiens, MSigDB 2026.2.Hs, Reactome pathways

Mitochondrial RNA degradation

Exact source: R-HSA-9836573

Members (12):
FASTK FASTKD2 FASTKD4 FASTKD5 GRSF1 LRPPRC MT-RNR1 MT-RNR2 PNPT1 REXO2 SLIRP SUPV3L1
